Disease: arthrogryposis, renal dysfunction, and cholestasis 1
Species: Mus musculus
Database: Alliance of Genome Resources disease annotations
Description: An arthrogryposis, renal dysfunction, and cholestasis that has material basis in homozygous or compound heterozygous mutation in VPS33B on 15q26.1.
Identifier: DOID:0111353
Synonyms: ARCS1; biliary malformation with renal tubular insufficiency; cholestatic jaundice and renal tubular insufficiency; Lutz-Richner-Landolt syndrome; renal tubular insufficiency, cholestatic jaundice, and multiple congenital anomalies
Parent terms: is a ARC syndrome; is a Jaundice; is a Multiple Abnormalities
Evidence codes: IEA electronic annotation

Associated genes (1):
- Vps33b (vacuolar protein sorting 33B): implicated via orthology, IEA based on VPS33B (Hsa)
